Organism: Rattus norvegicus
Source: Rat Genome Database disease ontology annotations
Evidence codes: ISO sequence orthology

Genes annotated directly (1):
- Ace (angiotensin I converting enzyme): ISO from CTD PMID:14657821

Further genes annotated to more specific terms (228):
Abca3, Adcy9, Adgrg1, Adipoq, Adrb3, Aff2, Afg3l2, Agt, Aldh5a1, Alg1, Amer1, Amigo2, Angpt2, Arid1a, Arid1b, Armc9, Asxl3, Atp7a, Auts2, Bax, Bckdk, Bcl2, Bid, Brat1, C6,
C7, Cacna1a, Camk2b, Capn1, Casp3, Casp8, Casp9, Cat, Cc2d1a, Ccbe1, Ccdc39, Ccl2, Ccl7, Ccn1, Cd209c, Cd209d, Cdk13, Champ1, Chi3l1, Chrna2, Cic, Cit, Clcn4, Clcn5, Cntnap1,
Col2a1, Col4a5, Csnk2a1, Csnk2a2, Csnk2b, Ctnna1, Cul4b, Cxcl1, Cyp2u1, Dag1, Ddx3x, Dennd5b, Dll4, Dnah11, Dok7, Dpagt1, Dpp6, Dync2h1, Dyrk1a, Ebf3, Edn1, Efl1, Efnb2, Ehmt1, Ep300,
Epas1, Epg5, Ephb4, Epo, Epor, Erf, Fas, Faslg, Fbn1, Fgfr2, Flna, Flt1, Foxg1, Fxr1, Gamt, Ghrl, Ghsr, Gnas, Gstm1, Gstp1, Gstt1, H19, H1f4, Hesx1, Hgf,
Hif1a, Hmbs, Hmgb1, Hmox1, Hsd17b10, Hspg2, Icam1, Ifih1, Igf1, Igfbp3, Ighmbp2, Ihh, Il10, Il1b, Il1rn, Irak4, Kdm5c, Kdr, Kmt2a, Kmt2b, Kras, Lama2, Lztr1, Magel2, Mapk8,
Mbl2, Mbp, Mcoln1, Mecp2, Med12, Megf10, Mif, Mir126a, Mir145, Mmp9, Mob1a, Mobp, Muc1, Mybpc1, Myt1l, Nalcn, Ndp, Ndst1, Neb, Nf1, Nfix, Nfkbia, Nipbl, Nkx2-1, Nkx2-5,
Nos1, Nos2, Nos3, Notch1, Nprl2, Npsr1, Nsd1, Nsd2, Ntn1, Parp1, Pcgf2, Pdcd10, Pex1, Piezo2, Pigq, Pla2g6, Pmm2, Pogz, Por, Postn, Pparg, Ppfia3, Pqbp1, Prps1, Ptafr,
Ptger3, Ptpn11, Pura, Raf1, Rph3a, Rpl10, Rps6ka3, Rps6kc1, RT1-CE13, RT1-Db1, Samhd1, Scgb1a1, Scn2a, Scnn1a, Scnn1b, Serpine1, Serpinf1, Sftpa1, Sftpb, Sftpc, Sftpd, Sgta, Slc12a2, Slc25a10, Slc27a4,
Snrnp200, Sod1, Stat1, Stat3, Stxbp1, Supt5h, Surf1, Syvn1, Tbce, Tbck, Tmem67, Tnf, Tnnt2, Tp53, Trip11, Tsc2, Tubb5, Tug1, Txn1, Ube3b, Ugp2, Vars2, Vdr, Vegfa, Xrcc4,
Zbtb18, Zfp292, Znf865

Disease: Premature Infant Diseases
Diseases that occur in PREMATURE INFANTS.
Identifier: DOID:9004676
Parent terms: is a Infant, Newborn, Diseases
Child terms with annotated genes: bronchopulmonary dysplasia (39); newborn respiratory distress syndrome (101); retinopathy of prematurity (59); periventricular leukomalacia (52); Ichthyosis Prematurity Syndrome (1)
